GO term: chitin binding
Species: Aspergillus nidulans FGSC A4
Database: Gene Ontology annotations
Description: Binding to chitin, a linear polysaccharide consisting of beta-(1->4)-linked N-acetyl-D-glucosamine residues.
Identifier: GO:0008061
Parent terms: is a carbohydrate derivative binding
Aspect: molecular function
Evidence codes: IEA electronic annotation

Genes annotated directly: enables, IEA (33):
- chiB
- ANIA_10502 (uncharacterized protein)
- ANIA_08480 (uncharacterized protein)
- ANIA_06664 (LysM peptidoglycan-binding domain-containing protein)
- ANIA_10104 (uncharacterized protein)
- ANIA_00509 (uncharacterized protein)
- ANIA_05077 (uncharacterized protein)
- ANIA_08466 (uncharacterized protein)
- ANIA_00517 (uncharacterized protein)
- ANIA_07794 (uncharacterized protein)
- ANIA_00542 (LysM peptidoglycan-binding domain-containing protein)
- ANIA_05076 (uncharacterized protein)
- ANIA_00549 (uncharacterized protein)
- ANIA_07847 (LysM peptidoglycan-binding domain-containing protein)
- ANIA_00550 (glycoside hydrolase family 55 protein)
- ANIA_08481 (uncharacterized protein)
- ANIA_00221 (glycoside hydrolase family 18 protein)
- ANIA_00543 (LysM peptidoglycan-binding domain-containing protein)
- ANIA_10309 (chitin deacetylase CDA6)
- ANIA_00511 (LysM peptidoglycan-binding domain-containing protein)
- ANIA_04703 (uncharacterized protein)
- ANIA_02582 (uncharacterized protein)
- ANIA_09389 (uncharacterized protein)
- ANIA_05454 (glycoside hydrolase family 18 protein)
- ANIA_00299 (glycoside hydrolase family 18 protein)
- ANIA_11233 (uncharacterized protein)
- ANIA_10838 (uncharacterized protein)
- ANIA_00499 (chitin binding peritrophin-A domain-containing protein)
- ANIA_07613 (uncharacterized protein)
- ANIA_03977 (LysM peptidoglycan-binding domain-containing protein)
- ANIA_00541 (uncharacterized protein)
- ANIA_06965 (uncharacterized protein)
- ANIA_09390 (protein chiC)
